Organism: Homo sapiens
Source: Enrichr library Rummagene transcription factors
Set type: gene sets mined from supplementary tables of open-access papers
Resource: https://rummagene.com/

Genes (55):
ABCE1, ANKH, ANKRD50, CENPE, COPS4, CPEB2, EDNRA, ELMOD2, ELOVL6, ELOVL7, EREG, EVC, FGF2, FGFR3, GOLPH3, GPAT3, HTT, IL6ST, JADE1, KIT, LEF1, LIFR, LRBA, MFAP3L, MIER3,
MRFAP1, MRFAP1L1, MYO10, NEK1, NPNT, NSD2, OTUD4, PACRGL, PCDH10, PCDH7, PDE4D, PLK2, RAD1, RAPGEF2, RHOH, RNF150, SETD7, SGMS2, SH3D19, SH3RF1, SLAIN2, SLC39A8, SLC7A11, SNX25, SRD5A3,
SREK1IP1, TMEM144, TRIM2, USO1, USP53

Set: PMC9013323-13577 2022 685 MOESM7 ESM.docx-22-LIN54 LIN54
Study: PMC9013323
